ACVRL1 (activin A receptor like type 1)
Homo sapiens, KEA3, PhosphoSitePlus 2021 library

Content: substrates from PhosphoSitePlus

Substrates (1):
- ENG (endoglin)
